Organism: Homo sapiens
Source: miEAA, miRTarBase mature

microRNAs (179):
hsa-let-7a-5p, hsa-let-7b-5p, hsa-let-7c-5p, hsa-let-7d-5p, hsa-let-7e-5p, hsa-let-7f-5p, hsa-let-7g-5p, hsa-let-7i-5p, hsa-miR-106a-5p, hsa-miR-106b-5p, hsa-miR-1180-3p, hsa-miR-1207-3p, hsa-miR-1273h-5p, hsa-miR-1285-3p, hsa-miR-129-5p, hsa-miR-130b-5p, hsa-miR-1343-3p, hsa-miR-135a-5p, hsa-miR-135b-5p, hsa-miR-141-3p, hsa-miR-143-3p, hsa-miR-149-3p, hsa-miR-1587, hsa-miR-17-5p, hsa-miR-196a-3p,
hsa-miR-200a-3p, hsa-miR-202-3p, hsa-miR-20a-5p, hsa-miR-20b-5p, hsa-miR-214-5p, hsa-miR-224-5p, hsa-miR-2392, hsa-miR-24-3p, hsa-miR-296-3p, hsa-miR-302a-3p, hsa-miR-302b-3p, hsa-miR-302c-3p, hsa-miR-302d-3p, hsa-miR-302e, hsa-miR-30b-3p, hsa-miR-30c-1-3p, hsa-miR-30c-2-3p, hsa-miR-3125, hsa-miR-3146, hsa-miR-3160-3p, hsa-miR-3187-5p, hsa-miR-3202, hsa-miR-320a-3p, hsa-miR-320b, hsa-miR-3605-5p,
hsa-miR-3620-5p, hsa-miR-3689a-3p, hsa-miR-3689b-3p, hsa-miR-3689c, hsa-miR-3689d, hsa-miR-372-3p, hsa-miR-373-3p, hsa-miR-374b-3p, hsa-miR-377-5p, hsa-miR-378g, hsa-miR-3916, hsa-miR-3929, hsa-miR-3934-5p, hsa-miR-425-5p, hsa-miR-4266, hsa-miR-4284, hsa-miR-4311, hsa-miR-433-3p, hsa-miR-4455, hsa-miR-4458, hsa-miR-4474-3p, hsa-miR-4478, hsa-miR-4492, hsa-miR-4498, hsa-miR-4500,
hsa-miR-4505, hsa-miR-4524a-5p, hsa-miR-4524b-5p, hsa-miR-4533, hsa-miR-455-3p, hsa-miR-4656, hsa-miR-4661-3p, hsa-miR-4675, hsa-miR-4690-5p, hsa-miR-4695-5p, hsa-miR-4701-5p, hsa-miR-4707-5p, hsa-miR-4708-5p, hsa-miR-4710, hsa-miR-4728-5p, hsa-miR-4741, hsa-miR-4770, hsa-miR-4779, hsa-miR-4786-5p, hsa-miR-4793-3p, hsa-miR-485-5p, hsa-miR-5001-5p, hsa-miR-5004-5p, hsa-miR-508-5p, hsa-miR-5189-5p,
hsa-miR-519d-3p, hsa-miR-520a-3p, hsa-miR-520b-3p, hsa-miR-520c-3p, hsa-miR-520d-3p, hsa-miR-520e-3p, hsa-miR-526b-3p, hsa-miR-548aa, hsa-miR-548ap-3p, hsa-miR-548as-3p, hsa-miR-548at-3p, hsa-miR-548ay-3p, hsa-miR-548t-3p, hsa-miR-552-3p, hsa-miR-5589-5p, hsa-miR-5787, hsa-miR-6079, hsa-miR-6086, hsa-miR-6088, hsa-miR-609, hsa-miR-612, hsa-miR-6131, hsa-miR-6134, hsa-miR-6165, hsa-miR-621,
hsa-miR-627-5p, hsa-miR-651-5p, hsa-miR-6510-5p, hsa-miR-6512-3p, hsa-miR-6514-3p, hsa-miR-6516-5p, hsa-miR-661, hsa-miR-665, hsa-miR-6720-5p, hsa-miR-6742-3p, hsa-miR-6757-3p, hsa-miR-6771-3p, hsa-miR-6772-5p, hsa-miR-6776-5p, hsa-miR-6779-5p, hsa-miR-6780a-5p, hsa-miR-6783-3p, hsa-miR-6785-5p, hsa-miR-6788-5p, hsa-miR-6799-5p, hsa-miR-6807-5p, hsa-miR-6811-3p, hsa-miR-6829-5p, hsa-miR-6847-3p, hsa-miR-6847-5p,
hsa-miR-6849-3p, hsa-miR-6851-5p, hsa-miR-6852-5p, hsa-miR-6859-5p, hsa-miR-6860, hsa-miR-6880-5p, hsa-miR-6883-5p, hsa-miR-6884-5p, hsa-miR-6894-5p, hsa-miR-7106-5p, hsa-miR-7151-3p, hsa-miR-7154-3p, hsa-miR-7160-5p, hsa-miR-762, hsa-miR-766-3p, hsa-miR-769-5p, hsa-miR-7703, hsa-miR-7847-3p, hsa-miR-7850-5p, hsa-miR-7855-5p, hsa-miR-7977, hsa-miR-8081, hsa-miR-887-5p, hsa-miR-890, hsa-miR-924,
hsa-miR-93-5p, hsa-miR-937-5p, hsa-miR-939-3p, hsa-miR-98-5p

microRNA set: COX6B1
